GO term: CXCR5 chemokine receptor binding
Species: Canis lupus familiaris
Database: Gene Ontology annotations
Description: Binding to a CXCR5 chemokine receptor.
Identifier: GO:0031724
Synonyms: type 1 Burkitt's lymphoma receptor binding
Parent terms: is a CXCR chemokine receptor binding
Aspect: molecular function
Evidence codes: IEA electronic annotation

Genes annotated directly (1):
- CXCL13 (C-X-C motif chemokine ligand 13): enables, IEA
